Organism: Homo sapiens
Source: Gene Ontology annotations
Aspect: biological process
Evidence codes: IBA biological aspect of ancestor; IEA electronic annotation; IMP mutant phenotype

Genes annotated directly (3):
- BOP1 (BOP1 ribosomal biogenesis factor): involved in, IEA
- PES1 (pescadillo ribosomal biogenesis factor 1): involved in, IMP PMID:16738141; IEA
- WDR12 (WD repeat domain 12): involved in, IMP PMID:16043514; IBA; IEA

Genes annotated directly: involved in, IBA (5):
FTSJ3, NSA2, RPF1, RRP15, URB1

Further genes annotated to more specific terms (30):
PELP1, ABT1, WDR18, EXOSC1, FCF1, TEX10, RCL1, RPS21, KRI1, RRP9, EXOSC7, MDN1, EXOSC10, NOL9, ERI2, EXOSC3, RPL37, ERI1, NOP14, ERI3, UTP20, POP1, EXOSC2, NOP9, RRS1,
RPP40, EXOSC8, EXOSC9, LAS1L, SENP3

GO term: maturation of 5.8S rRNA from tricistronic rRNA transcript (SSU-rRNA, 5.8S rRNA, LSU-rRNA)
Any process involved in the maturation of an rRNA molecule originally produced as part of a tricistronic rRNA transcript that contained the Small SubUnit (SSU) rRNA, the 5.8S rRNA, and the Large SubUnit (LSU) rRNA, in that order, from 5' to 3' along the primary transcript.
Identifier: GO:0000466
Parent terms: is a maturation of 5.8S rRNA
Child terms with annotated genes: endonucleolytic cleavage in ITS1 to separate SSU-rRNA from 5.8S rRNA and LSU-rRNA from tricistronic rRNA transcript (SSU-rRNA, 5.8S rRNA, LSU-rRNA) (12); cleavage in ITS2 between 5.8S rRNA and LSU-rRNA of tricistronic rRNA transcript (SSU-rRNA, 5.8S rRNA, LSU-rRNA) (9); exonucleolytic trimming to generate mature 3'-end of 5.8S rRNA from tricistronic rRNA transcript (SSU-rRNA, 5.8S rRNA, LSU-rRNA) (10)
